PMC5999604 F3
Homo sapiens, Enrichr library PFOCR Pathways 2023

Study: PMC5999604
Set type: genes read from a pathway figure of a published paper
Resource: https://pfocr.wikipathways.org/

Genes (20):
- BOC (BOC cell adhesion associated, oncogene regulated)
- GLI3 (GLI family zinc finger 3)
- KIF7 (kinesin family member 7)
- LMNA (lamin A/C)
- DHH (desert hedgehog signaling molecule)
- PTCH2 (patched 2)
- GLI2 (GLI family zinc finger 2)
- NUSAP1 (nucleolar and spindle associated protein 1)
- PTCH1 (patched 1)
- RACK1 (receptor for activated C kinase 1)
- ITGB1 (integrin subunit beta 1)
- GLI1 (GLI family zinc finger 1)
- AURKA (aurora kinase A)
- SHH (sonic hedgehog signaling molecule)
- RAB23 (RAB23, member RAS oncogene family)
- B4GALT1 (beta-1,4-galactosyltransferase 1)
- FOXC1 (forkhead box C1)
- SUFU (SUFU negative regulator of hedgehog signaling)
- IHH (Indian hedgehog signaling molecule)
- SMO (smoothened, frizzled class receptor)
